Organism: Homo sapiens
Source: Enrichr library Orphanet Augmented 2021
Set type: genes associated with a disease
Resource: http://www.orphadata.org/

Genes (101):
ACTN2, ADCY8, ADCYAP1R1, ADGRB3, ADGRL3, ADORA1, ANK2, ANOS1, AQP4, ARNT2, ASTN1, ATP1A2, BAALC, BHLHE41, CADM3, CAMK1G, CAMSAP2, CLVS2, CNTN2, CPE, CSPG4, CTTNBP2, DCLK1, DCLK2, DNER,
DOCK4, DPYSL3, DTNA, EDNRB, FABP3, FAM13C, FGF1, FIBIN, FMNL2, FXYD6, GAP43, GFAP, GPM6B, GUCY1A2, HTRA1, IGSF21, ITGA7, ITSN1, KCNIP1, KIF1B, LGI2, LHFPL6, LPAR1, LPL, LRP1B,
LRRC3B, LRRTM3, MAPK4, MARK1, MEGF10, MMD2, MN1, MRAS, NRP2, NTRK2, OPCML, OSBPL1A, PDPN, PEA15, PHF24, PLP1, PLPP3, PLPPR4, PMP2, PPFIA2, PSD3, PTN, PTPRZ1, QKI, RANBP3L,
RASAL2, RGL1, SASH1, SCN4B, SDC2, SDC3, SH3GL2, SH3PXD2B, SLC1A3, SLC25A27, SLC35F1, SLC39A12, SLC6A1, SLCO1C1, SLITRK2, SORCS2, SPARCL1, SPP1, SPRED1, STOX2, SYN2, SYNDIG1, TDRD6, TIMP3, TLN2,
WLS

Gene set: Episodic ataxia type 6 ORPHA:209967
